Organism: Homo sapiens
Source: Harmonizome dataset HPO Gene-Disease Associations
Set type: phenotype
Association: gene-phenotype associations by mapping disease genes to disease phenotypes
Measurement: association by data aggregation

Genes (1533):
STAT5B, HSPB1, DPYD, ALK, AIMP1, EMG1, PRKAG2, TTN, POMGNT1, GPI, KIF5C, L2HGDH, FA2H, B3GNT1, DNMT1, FGFR3, RNU4ATAC, HIRA, NTRK1, FANCA, ATP5F1E, PTF1A, CLCF1, PFN1, BLM,
ATXN3, AARS2, PAX6, TYR, COX20, GJB6, DPP6, AP3B1, TCN2, MTM1, H19, RAD21, KLLN, SNIP1, MTFMT, PDE8B, STIL, ESCO2, CRX, LYST, BBS4, FGF17, ORC1, PPOX, EHMT1,
DNM2, SOST, MID1, GFAP, PABPN1, LBR, NEB, FBXL4, MESP2, ZBTB16, ABHD5, FGF14, RELN, CBS, NDUFS3, KRIT1, C2CD3, ARX, HOXB1, ERCC6L2, POMT2, OCRL, D2HGDH, TCF3, SOX11,
SPG11, GABRD, IDUA, KIF11, LEPR, PDGFRA, DHFR, SLC6A19, BMPER, NIPBL, CHCHD10, EDN3, MT-TH, PGAP1, NGLY1, PAX3, MYCN, TGFB1, PCCB, IKBKG, COG8, NRAS, WNT3, DYNC2I1, MYH7,
SLC25A4, GPX4, IGLL1, FXN, COX6B1, BAZ1B, WAS, EFTUD2, GCLC, APP, CAMTA1, KRAS, SC5D, MT-TE, TMEM165, VIPAS39, CYFIP1, SUOX, MRPS16, BRIP1, EDA, ATP10A, NPHP3, TMEM231, SEMA3E,
ARSA, CTNS, CEP135, FOXC2, AMN, AGTR1, GALNTL5, C9orf72, POC1A, PRNP, ACE, BBS1, AARS1, DOK7, TIMM8A, SMAD3, MGP, IER3IP1, ATP1A3, OPA3, ATXN8, NOTCH3, ACY1, ARVCF, TBX3,
ADAR, SIX1, EVC2, SLC39A4, GUSB, AP4B1, KISS1R, POLR3A, DPYS, PQBP1, PNP, MAPT, NLRP3, NDUFS4, MMADHC, FTL, MCCC1, PHC1, CDKN1B, MGME1, SAMHD1, GUCY1A1, HSPD1, IDH2, PRF1,
SMC1A, LHCGR, AGXT, VPS13A, MYO5A, CHAT, CDC6, RNASEH2A, TAT, RETREG1, PLEC, TACR3, CDON, FANCI, B3GALT6, TSC1, GJB1, PROKR2, MED17, REN, CLIP2, FOXF1, UCHL1, SERAC1, ZNF335,
SCN8A, LMX1B, TGM6, PIGA, CLN6, GNRH1, BCL6, GBA2, SDHD, ANKRD11, TNFRSF13B, ETFA, NSUN2, MYH11, DYM, CHRNB1, COASY, TNFSF11, STIM1, BUB1, TECPR2, TAF2, LRRK2, PMS1, DES,
KCNJ1, RB1, ABCB7, CHL1, WT1, CALR, ALX3, DPM2, FOXRED1, SUMF1, RPGRIP1L, MECP2, IGF2, ZIC2, SOX9, KCNAB2, CHRNG, CYP2U1, UROC1, SH2D1A, ALG6, PROS1, PIK3R5, BAP1, ITM2B,
NDUFS2, ADK, LMNB1, TYMP, TBX19, MT-TQ, SEPSECS, COL6A3, PRRT2, SLC17A5, KDM5C, MITF, GUCY2D, AGPAT2, F13A1, JAK2, CEP164, ATL3, NT5C2, LHX3, RAB3GAP2, RANBP2, SDHAF1, TMEM67, TULP1,
LRRFIP2, MYH3, EFEMP2, ATP7A, TTPA, GMPPB, DYNC2H1, SPRY4, SLC1A3, OPHN1, HPGD, RIPK4, COG6, DOLK, LTC4S, BLNK, THPO, MNX1, TMEM70, TSEN2, CCND2, DNAI1, NDUFA1, ARID1B, KANK1,
C19orf12, NDUFB9, DKC1, STAT4, NRTN, B4GALNT1, LAMA1, SECISBP2, PCNA, PEX10, RUNX1, CRLF1, SALL4, FAM20C, ACTG2, TH, PLP1, BMS1, ATRIP, NAGA, RPIA, NDN, NEFL, GNB4, EXT2,
USH1C, VLDLR, BRAF, MTHFR, PSAP, THRB, FTO, CUBN, ALG1, MRPS22, UBE2A, INS, GSS, CYP27A1, ATCAY, ALMS1, PDP1, PANK2, DLAT, FUZ, ADGRV1, COL18A1, HFM1, DPAGT1, EPG5,
GLE1, BMPR1A, FRAS1, TCIRG1, SLC6A3, PHEX, GLA, APOB, TGFB2, CHN1, MT-CO3, PEX14, AKT3, PRTN3, RAG1, NIN, KRT14, ELAC2, FOXC1, ACTG1, ASAH1, MTTP, SPTAN1, FANCL, ELP4,
ANTXR1, ACTB, TCTN2, KISS1, MUSK, NOP56, GLB1, SNRPN, VCP, CHMP2B, ADGRG1, BBS7, SLC52A2, TYROBP, AGRN, SYT14, ACTA2, TAC3, PCDH15, MEGF10, EARS2, RNF168, C8B, MCM4, MRE11,
POMGNT2, MEF2C, NDUFAF1, CTSF, PRICKLE2, IBA57, SLC19A3, GP1BB, GRM1, SCN2A, UBE3A, MTRFR, TREX1, TFG, SURF1, NSMF, RAD51C, NOP10, XPNPEP3, SEMA5A, BBS9, BUB1B, CTNND2, MYOT, DHCR7,
COMT, CYBA, SIX3, PDYN, SPTLC1, TTBK2, SBF1, AHDC1, MLYCD, OSTM1, OFD1, KRT5, CCDC22, INPP5E, F7, TREM2, AGT, LRRC8A, KIF1A, COL3A1, SALL1, USH2A, NDUFA11, SLC12A1, SCN11A,
HARS1, FSHR, NHEJ1, TBP, NF2, RAD50, HIC1, ASPA, NPC1, RNF213, ZC4H2, MT-TK, TAFAZZIN, CA2, B4GALT1, FUS, KIF22, NDP, TUBB3, CREBBP, HINT1, TLR4, ROGDI, EYA1, FEZF1,
SMARCE1, CUL7, RAPSN, RBM10, IL10, CRH, DMPK, BBS5, DNMT3B, NOTCH2, VHL, HLA-DPB1, STAC3, ACOX1, CCBE1, ETHE1, ACVRL1, RAF1, GJB2, MUC1, POLR1C, MAP2K2, ADAT3, LIN28B, ATXN7,
HSPG2, SERPING1, GLYCTK, EXOSC3, TET2, GTF2I, CBLIF, TARS2, RAB27A, RFXAP, WRAP53, RDH12, RECQL4, SUFU, FGB, PIGL, BRCA2, SPTBN2, CC2D2A, PRPS1, NDUFS6, WDR45, CYP7B1, ATL1, TSEN54,
SLC29A3, RNASEH2B, TTC8, TBX2, MT-TL1, IL2RG, LIG4, MMUT, POMT1, MGAT2, NSD2, GATA4, ANKH, C5, ECM1, SCNN1G, GRIP1, KCND3, ATR, GNAS, TUBB2B, MT-TS1, CLPP, ETFB, ASPNAT,
SAR1B, ERCC6, SCO2, PEX11B, SDHA, STT3A, GCSH, LYRM7, IRF6, BCKDHA, NCF2, TBL2, FKRP, FREM1, MT-ND4, ACADM, ERCC2, GALNS, GOSR2, MAP2K1, ERF, TUBG1, VAX1, PNKP, SLC25A13,
MTMR2, CTSC, GPSM2, MYD88, FMR1, PHF6, DYRK1B, RUBCN, SLC35A2, LZTFL1, NEU1, LRP4, PRKCG, TNFRSF11A, TERT, SLC6A2, G6PC3, HADHA, UBA1, SMARCA4, GPC4, PTPN11, SOX10, RAB23, COG5,
ARL6, LRP5, UQCRQ, OGDH, INSR, GPC3, MED12, DBH, SIGMAR1, PEX13, CASR, CD59, HEPACAM, ERLIN2, ATP2B3, SCN5A, SLC12A6, B3GLCT, SLC12A3, FOXG1, IFT172, RAI1, MCCC2, MT-TF, KDM6A,
SLC19A2, NR5A1, HIBCH, PRKN, ANO5, COG1, PNPLA6, WHRN, SUCLA2, HMGB3, AUH, CRB1, USB1, ERCC1, FLNB, CAV1, SBF2, PEX3, POLR3B, ATPAF2, C8A, AP4E1, GCK, DARS2, CHRND,
OTX2, SKI, TFAP2A, RD3, MT-ND6, GJB4, DDR2, LARP7, CTC1, TNNI3, FLVCR1, PLA2G6, PRDM16, CCM2, FUCA1, HDAC6, ZSWIM6, INF2, TK2, PRKCA, BSCL2, NAA10, UFD1, SUCLG1, GDF6,
OPA1, CYP11A1, MC1R, HOXD13, SNX3, ATP7B, CST3, DDX59, RPGRIP1, PIEZO2, CDK5RAP2, LRPPRC, BBS2, HCFC1, EGR2, IQCB1, DLL3, NKX2-1, SLX4, FARS2, PLOD3, PEX7, MFN2, SYNGAP1, QARS,
PSMC3IP, CA8, WNT7A, LIMK1, HRAS, NDUFB3, ASCL1, GLI3, KCNJ10, OTC, FNBP4, GAN, TRIM32, MEFV, DOCK7, AIRE, KIT, CEP57, SRPX2, TRAPPC9, CCDC88C, ELP1, TDP1, CSF1R, VPS53,
B3GALNT2, BMP2, STT3B, SNX10, MT-CO1, ATP8A2, SLC26A2, PDZD7, EPCAM, CFI, PHGDH, CEP126, KCNJ13, TRAPPC11, FLII, EXT1, MN1, ST3GAL5, ELN, DHCR24, NCF4, PIGT, NOTCH1, WDPCP, SEMA3A,
CASK, VRK1, RNF170, CYBB, ARHGAP31, COL4A1, CACNB4, COMP, PLG, PHOX2B, PEX12, SLC46A1, TRIM2, ZNF423, ANOS1, MBD5, UGT1A1, RAB40AL, SF3B4, EFNB1, AP1S1, NIPA1, RNASEH2C, PUF60, AFG3L2,
IDH1, ASL, DCHS1, PDHX, LHX1, CTSD, COQ2, PDE4D, KIF2A, YWHAE, GAA, VANGL2, EBP, SLC6A8, NEXMIF, PITX2, BUB3, DCAF8, DNM1L, TOP2A, NPC2, SMARCA2, GARS1, TRPV4, PDGFRB,
GALC, ASXL1, PTCH2, COQ8A, WWOX, SNAP29, MARS2, SSTR5, SMARCB1, COL6A1, ABCD1, TBX4, CDH23, IL12RB2, HSD3B7, HADHB, TRIM37, RBPJ, L1CAM, STAG3, IGHM, ATN1, CPT2, ACADSB, CEP63,
CDT1, OCA2, STS, TTI2, HLA-DRB1, SERPINI1, ANO10, COCH, PTEN, SQSTM1, COX10, CIITA, GDF3, HMBS, ELOVL4, MMACHC, EDA2R, IFT27, BCOR, DNASE1L3, CYB5R3, FANCE, SRD5A3, SOX2, PAFAH1B1,
GDF2, MEN1, LHX4, ATXN10, ORC4, MLH1, OBSL1, NDUFS8, CLN3, TINF2, SLC25A1, APC, NALCN, C12orf57, KCNA1, NDUFV1, SCARB2, SLC25A15, RTN2, CLIC2, PAK3, DACT1, AMACR, GJC2, SPTLC2,
YARS1, COL11A1, FGD4, CDKL5, MT-ATP8, FIG4, CTLA4, IL17RD, PIGN, PGM3, MIPOL1, BIN1, TGFBR2, MT-TS2, REEP1, PRRX1, ALAD, ANK1, POLG, CYP11B2, KIF7, FBN1, VAPB, CHST14, PGAP2,
TUBA1A, GLI2, SHANK3, KCTD7, GNAQ, MLC1, PDE6D, EIF2B4, ALDH1A3, LRAT, ABAT, CSPP1, WASHC5, SPEG, CACNA1A, SETX, TCTN3, EP300, ERCC5, BMP15, NDUFAF2, MTR, RTEL1, SLC30A10, GTF2IRD1,
TUFM, LARS2, CHD7, ABCC6, RARS2, LITAF, IMPDH1, HCN1, SNCA, GHRHR, CDKN1C, RAB18, TCOF1, ARMC5, MFSD8, COG4, MAPK1, COQ9, ABCD4, PDCD10, AR, COL2A1, HYCC1, BTK, CEP290,
CLN8, COX14, CPOX, NCF1, PAH, TGFBR1, DYNC1H1, SELENON, AVP, SLC35A3, B9D2, SPART, BPNT2, GCDH, PMP22, DNAJC19, GATA1, SCN4A, MLX, ALDH3A2, AKT1, RPS19, PGK1, CAPN3, CDR3,
RRM2B, LAMA2, HHAT, POU1F1, PNPO, TUBB, ASNS, CTNNB1, CCNQ, LAMB1, IFIH1, POLG2, NDUFAF6, ALS2, CRKL, CD79B, PEX2, ACO2, DDC, TMEM216, RPS6KA3, TSHR, MT-CO2, ASPM, MOGS,
PTCH1, ITGB3, ZFYVE26, QDPR, NDUFS1, CEP83, RPE65, KCNT1, ABCC8, F10, CHRNE, DOCK8, TPM3, MOCS2, DDHD2, RTTN, KAT6B, MEOX1, AAAS, LMNA, HDAC8, ALX4, UBE3B, MSX2, SLC35C1,
PC, FGF8, PDHA1, AGGF1, NDUFA12, HCCS, CHRNA7, MSH2, HYLS1, HEXB, B3GAT3, JAK3, TERC, GCH1, TUBB4A, TCF4, NF1, SMARCAL1, FKTN, IDS, PEX26, NDUFAF5, BEAN1, CUL4B, CHEK2,
PIGV, ERBB2, NDUFA10, MTRR, ATP1A2, TUBB2A, THOC6, AIFM1, TWNK, GAMT, GSN, FLNA, COL6A2, TBC1D20, FASTKD2, GATA6, MT-ND5, LRP2, WDR81, KCNJ11, TMEM138, JAG1, GLUL, RET, GFPT1,
SHOC2, IGHMBP2, PEX1, TBC1D7, GMPPA, CILK1, PCK1, PIK3R2, BCAP31, HSD17B4, ATXN2, FGA, AIPL1, IGF1, FAH, SH2B1, SACS, LETM1, DICER1, IL12B, CD79A, EOGT, BMP4, MT-ND1, ZBTB18,
ACAD9, ITGA2B, PET100, SIM1, TSEN34, CEP152, SLC2A1, HBA1, KCNC3, PAX2, BBS10, PIK3CA, HTRA1, GATA2, SCNN1B, EWSR1, VPS33B, NELFA, AMER1, POMK, MANBA, FN1, SLC25A19, FH, FAM111A,
KNL1, PYCR1, VARS2, OSMR, MCOLN1, MEIS2, ACADS, ADSL, PRICKLE1, PEX16, CCT5, AMT, MYO7A, EIF2B2, TPM2, GDF1, APTX, CARD9, KMT2D, WDR62, ERCC4, PSAT1, CP, ENG, VTI1A,
TBX15, DUSP6, CNBP, IGBP1, NTNG1, STUB1, PIGO, TMEM237, WDR35, MASP1, APOA1, RBM8A, ALG13, DARS1, ZIC3, HLA-B, ATXN8OS, NPHP1, COLQ, GNAO1, DCAF17, CSTB, MKS1, NUBPL, SCP2,
GBE1, HACE1, GRN, RFXANK, EIF2B1, TNXB, HBA2, NME1, GAD1, MPDZ, RYR1, BTD, TPP1, SDHC, HK1, PRX, MBTPS2, DNAJC5, NDUFA9, ZBTB20, FGF3, TSPYL1, ARFGEF2, PMS2, DDHD1,
CHRNA1, DYRK1A, EIF2B3, AP4S1, MPV17, RFC2, FOS, SCARF2, SCN1A, DNA2, GCM2, PSEN1, MPC1, TPK1, SLC20A2, COL4A2, PCNT, FLVCR2, UPB1, HSPB3, PDGFB, CDKN2A, MAT1A, TRH, HMGA2,
XPA, VSX1, RAG2, VPS13B, TMCO1, BCS1L, HS6ST1, TACO1, PTPN22, KCNJ2, ITPR1, CHUK, MAN2B1, SP110, SH2B3, PEX5, APOE, TGIF1, DCX, LINS1, TNFRSF1A, DDX11, NDE1, ASS1, KIF1B,
PPT1, KCNQ1OT1, ARHGEF10, AP4M1, HTT, SLC16A2, CTSK, FANCF, CD96, SPAST, TUBGCP6, TRPS1, ALDH5A1, BCKDHB, TSC2, KIF1C, NMNAT1, C4A, EEF2, RNF216, ZBTB24, SZT2, IFT80, DGUOK, SLC33A1,
UBR1, CEP41, SCN9A, NDUFA2, FANCG, TBC1D24, IVD, OCLN, CHMP1A, PIK3R1, COA5, SIX6, ZNF592, LIAS, MOCS1, CPS1, IFT140, PEX6, TBX1, ETFDH, MSH6, PTS, JAM3, CPAP, USH1G,
HNF1B, FOXP2, SMC3, PUS1, EIF2B5, VAMP1, WDR11, ERCC8, SIX5, FGFR1, GNA11, SPG7, EPHX1, BCL2, NSDHL, KARS1, SETBP1, FREM2, ATM, BRAT1, SDHB, CRPPA, PMM2, KIF5A, POLR1D,
WNK1, PCCA, ATRX, FLRT3, PEX19, LFNG, ALPL, NDUFS7, PHYH, EVC, WFS1, GNPTAB, EZH2, SLC2A3, DLD, AP1S2, SNAI2, MT-TW, ARNT2, HES7, UPF3B, BBS12, GTF2H5, NFIX, CIB2,
LEMD3, SMCHD1, MCPH1, CLN5, CNTN4, SLC9A6, TSFM, GDAP1, SOX3, ZEB2, ECE1, GJA1, PRKRA, NDUFAF4, STAMBP, CLCN2, TP53, YARS2, KCNQ2, WRN, MIR17HG, RNASET2, CYP26B1, TTR, PAX8,
FANCD2, POMC, SPRED1, ALG3, MED25, GNPAT, KANSL1, DCTN1, ARSL, NDUFAF3, MATR3, BAG3, LARGE1, CTDP1, EIF4G1, HOXA1, ABHD12, SIL1, COX15, HBB, SLCO2A1, NEK1, PROK2, RAB7A, ATXN1,
FANCM, CTCF, SLC52A3, NDRG1, ATP13A2, CRBN, SHH, MPLKIP, TCTN1, TBCE, AIP, ZDHHC9, SFXN4, NSD1, WIPF1, HDAC4, LDB3, IL23R, ARID1A, LCA5, DIS3L2, MDM2, FAT4, MVK, DBT,
EMX2, SLC25A22, AMPD2, ACTA1, PRKAR1A, DOCK6, NDUFV2, RBBP8, FANCC, AGA, PTH, DYNC2I2, SATB2, ARSB, GDNF, ADA2, CISD2, MLH3, HUWE1, PSMB8, TP63, SH3TC2, TTC19, FOXL2, MKKS,
LIFR, FLNC, PGAP3, RFX5, SDHAF2, GBA1, ABCA1, BDNF, NGF, FGG, FANCB, CLP1, ORC6, SMN1, KIFBP, SPR, MPZ, CHKB, SPATA7, VANGL1, AHI1, NBN, ELOVL5, GH1, HARS2,
PLEKHG5, FGFR2, EIF2AK3, HSPB8, PALB2, WNT1, PROC, RAB3GAP1, PPP2R2B, MPL, B9D1, SLC2A10, PDSS1, TUBA8, STXBP1, GJB3, RBM28, LRSAM1, UBQLN2, BCR, ATP6V0A2, TBX6, CPLANE1, SPG21, PTDSS1,
ERCC3, NOD2, DHH, DPM1, GFM1, COX7B, RMRP, GLDC, POR, SMOC1, IGF1R, FADD, CLCN7, SOD1, CCDC8, EDNRB, NHP2, PKD1, SEPTIN9, KCNQ3, TPI1, SMAD4, ALDH7A1, HESX1, ARL13B,
PORCN, RXYLT1, RUNX2, TRMT10A, EPOR, RMND1, FOLR1, PROP1

Gene list: abnormality of nervous system morphology
A structural anomaly of the nervous system. (Human Phenotype Ontology, HP_0012639)
Link: http://compbio.charite.de/hpoweb/showterm?id=HP:0012639
